# MP:0000717 abnormal lymphocyte cell number

Organism: Mus musculus
Source: Enrichr library MGI Mammalian Phenotype 2017
Set type: genes associated with a phenotype

Genes (19):
- Arhgef1 (Rho guanine nucleotide exchange factor 1)
- Bhlhe41 (basic helix-loop-helix family, member e41)
- Birc3 (baculoviral IAP repeat-containing 3)
- Dntt (deoxynucleotidyltransferase, terminal)
- Foxn1 (forkhead box N1)
- Foxq1 (forkhead box Q1)
- Il10 (interleukin 10)
- Il6 (interleukin 6)
- Impdh2 (inosine monophosphate dehydrogenase 2)
- Inpp5d (inositol polyphosphate-5-phosphatase D)
- Itgam (integrin alpha M)
- Lbr (lamin B receptor)
- Lig4 (ligase IV, DNA, ATP-dependent)
- Nfatc1 (nuclear factor of activated T cells, cytoplasmic, calcineurin dependent 1)
- Nfkb2 (nuclear factor of kappa light polypeptide gene enhancer in B cells 2, p49/p100)
- Rhoh (ras homolog family member H)
- Stat5b (signal transducer and activator of transcription 5B)
- Tcf3 (transcription factor 3)
- Vav1 (vav guanine nucleotide exchange factor 1)
